Organism: Mus musculus
Source: Enrichr library MGI Mammalian Phenotype 2017
Set type: genes associated with a phenotype

Genes (12):
Elf5, Oxtr, Ccnd1, Plg, Gal, Tnfsf11, Dgat1, B4galt1, Csn3, Tnfrsf11a, Stat5a, Bsx

Gene list: MP:0010249 lactation failure
